Organism: Aspergillus nidulans FGSC A4
Source: Gene Ontology annotations
Aspect: biological process
Evidence codes: IBA biological aspect of ancestor; IEA electronic annotation

Genes annotated directly (5):
- ANIA_06035 (mandelate racemase/muconate lactonizing enzyme family protein): involved in, IEA
- ANIA_02350 (protein sarA): involved in, IBA
- ANIA_01808 (uncharacterized protein): involved in, IBA
- ANIA_10599 (uncharacterized protein): involved in, IEA
- hmgA (homogentisate 1,2-dioxygenase hmgA): involved in, IEA

Further genes annotated to more specific terms (83):
ANIA_05426 echA ANIA_05447 ANIA_05060 ANIA_01198 aldA ANIA_06075 gatA ANIA_03829 ANIA_05273 ANIA_03591 ANIA_07564 ANIA_01993 ANIA_01054 ANIA_10146 ANIA_03866 ANIA_04690 ANIA_10011 ANIA_04217 ANIA_01858 ANIA_03897 ANIA_01899 ANIA_02762 ANIA_04081 ANIA_07878
bna5-1 ANIA_00401 ANIA_09277 BNA1 ANIA_07278 ANIA_04050 ANIA_03466 ANIA_05957 ANIA_07187 ANIA_11053 bna4 ANIA_11221 ANIA_01809 ANIA_04687 ANIA_00477 ANIA_07140 ANIA_01541 bna5-2 ANIA_06844 ANIA_01271 ANIA_07315 alcA ANIA_10665 ANIA_10863 ANIA_04323
ANIA_01923 prnC ANIA_03239 ANIA_06399 ANIA_09108 otaA ANIA_01726 ANIA_00174 ANIA_06026 ANIA_09090 ANIA_10901 ANIA_02509 ANIA_07632 ANIA_04820 ANIA_09278 ANIA_01585 ANIA_09131 ANIA_00593 ANIA_04012 ANIA_10797 ANIA_06022 ANIA_08108 ANIA_00300 alcR maiA
ANIA_06390 fahA ANIA_07451 ANIA_01074 prnD ANIA_05068 ANIA_04688 ANIA_08559

GO term: amino acid catabolic process
The chemical reactions and pathways resulting in the breakdown of amino acids, organic acids containing one or more amino substituents.
Identifier: GO:0009063
Synonyms: amino acid breakdown; amino acid catabolism; amino acid degradation; cellular amino acid catabolic process
Parent terms: is a amino acid metabolic process; is a catabolic process
Child terms with annotated genes: L-arginine catabolic process (2); L-asparagine catabolic process (1); L-aspartate catabolic process (1); L-glutamate catabolic process (3); glycine catabolic process (3); L-phenylalanine catabolic process (12); L-proline catabolic process (7); L-serine catabolic process (2); L-threonine catabolic process (7); L-tryptophan catabolic process (13); L-tyrosine catabolic process (4); branched-chain amino acid catabolic process (18); GABA catabolic process (8); L-cysteine catabolic process (1); L-lysine catabolic process (2); D-amino acid catabolic process (4); L-alanine catabolic process (1); L-homocysteine catabolic process (1)
